Organism: Macaca mulatta
Source: Gene Ontology annotations
Aspect: molecular function
Evidence codes: IBA biological aspect of ancestor; IEA electronic annotation

Genes annotated directly (2):
- NMT2 (N-myristoyltransferase 2): enables, IEA; IBA
- NMT1 (N-myristoyltransferase 1): enables, IBA; IEA

GO term: glycylpeptide N-tetradecanoyltransferase activity
Catalysis of the reaction: tetradecanoyl-CoA + glycyl-peptide = CoA + N-tetradecanoylglycyl-peptide.
Identifier: GO:0004379
Synonyms: N-myristoyltransferase activity
Parent terms: is a myristoyltransferase activity
